# decreased circulating ketone body level

Organism: Mus musculus
Source: Mouse Genome Informatics, Mammalian Phenotype annotations of single-gene genotypes

less than the normal amount of acetoacetate, 3-hydroxybutyrate (beta-hydroxybutyrate) and/or acetone in the blood, which are produced by fatty acid and carbohydrate metabolism and seen in conditions such as starvation and diabetes mellitus

Genes whose perturbation gives this phenotype (15):
- Acot13 (acyl-CoA thioesterase 13): Acot13<tm1Deco>/Acot13<tm1Deco> PMID:22345407
- Agrp (agouti related neuropeptide): Agrp<tm1Dgen>/Agrp<tm1Dgen> PMID:23864684
- Bcat2 (branched chain aminotransferase 2, mitochondrial): Bcat2<tm1.2Clyn>/Bcat2<tm1.2Clyn> PMID:17767905
- Cidec (cell death-inducing DFFA-like effector c): Cidec<tm1Pli>/Cidec<tm1Pli> PMID:18682832
- Fgf21 (fibroblast growth factor 21): Fgf21<tm1.1Djm>/Fgf21<tm1.1Djm> PMID:19541642
- Hadh (hydroxyacyl-Coenzyme A dehydrogenase): Hadh<Gt(RRM279)Byg>/Hadh<Gt(RRM279)Byg> PMID:21990309
- Hmgcs2 (3-hydroxy-3-methylglutaryl-Coenzyme A synthase 2): Hmgcs2<em1(IMPC)Tcp>/Hmgcs2<em1(IMPC)Tcp> PMID:35421611
- Mgll (monoglyceride lipase): Mgll<tm1.1Rzim>/Mgll<tm1.1Rzim> PMID:21454566
- Mirc36: Mirc36<tm1.1Jcav>/Mirc36<+> PMID:25124681
- Pck1 (phosphoenolpyruvate carboxykinase 1, cytosolic): Pck1<tm1.1Lre>/Pck1<tm1.1Lre> PMID:11792850
- Pptc7 (PTC7 protein phosphatase homolog): Pptc7<em1Pagd>/Pptc7<em1Pagd> PMID:31324765; Pptc7<em2Pagd>/Pptc7<em2Pagd> PMID:31324765
- skimp: skimp/skimp PMID:12152619
- Slc27a5 (solute carrier family 27 (fatty acid transporter), member 5): Slc27a5<tm1Asta>/Slc27a5<tm1Asta> PMID:16618416
- Slc2a4 (solute carrier family 2 (facilitated glucose transporter), member 4): Slc2a4<tm1Mch>/Slc2a4<tm1Mch> PMID:7675081
- Sox17 (SRY (sex determining region Y)-box 17): Sox17<SHIVA>/Sox17<+> PMID:25141153

Identifier: MP:0003458
Synonyms: hypoketonaemia; hypoketonemia; hypoketosis; hypoketotic; reduced circulating ketone body level
Parent terms: is a abnormal circulating ketone body level
